# negative regulation of cell growth

Organism: Drosophila melanogaster
Source: Gene Ontology annotations
Aspect: biological process
Evidence codes: IGI genetic interaction; IMP mutant phenotype; ISS sequence or structural similarity

Any process that stops, prevents, or reduces the frequency, rate, extent or direction of cell growth.

Genes annotated directly (14):
- cic (capicua): involved in, IMP PMID:17398096
- FarO (Fatty acyl-CoA reductase in oenocytes): involved in, IMP PMID:27500738
- fkh (fork head): involved in, IMP PMID:21217822
- foxo (forkhead box, sub-group O): involved in, IMP PMID:12908874
- gig (gigas): involved in, IGI with FB:FBgn0290397 PMID:11348591; IMP PMID:11348591
- Larp4B (La-related protein 4B): involved in, IMP PMID:29462618
- Mnt (Mnt): involved in, IMP PMID:16055719
- Pten (Phosphatase and tensin homolog): involved in, IMP PMID:21951762
- SCCRO3 (Squamous cell carcinoma-related oncogene 3): involved in, ISS
- Sesn (Sestrin): involved in, IMP PMID:20203043
- sima (similar): involved in, IMP PMID:16179946
- spidey (spidey): involved in, IMP PMID:27500738
- Tl (Toll): involved in, IGI with Akt PMID:29514084; IGI with Pi3K92E PMID:29514084; IGI with Pdk1 PMID:29514084; IGI with InR PMID:29514084; 1 more
- Tsc1 (Tsc1): involved in, IGI with gig PMID:11348591; IMP PMID:11348591; IGI with Akt PMID:12172554; IMP PMID:12172555

Further genes annotated to more specific terms (5):
- bif (bifocal)
- btl (breathless)
- Fmr1 (Fragile X messenger ribonucleoprotein 1)
- tap (target of Poxn)
- Ythdf (YTH N6-methyladenosine RNA binding protein)

Identifier: GO:0030308
Synonyms: down regulation of cell growth; down-regulation of cell growth; downregulation of cell growth
Parent terms: is a regulation of cell growth; is a negative regulation of growth; is a negative regulation of cellular process
Regulates: negatively regulates cell growth
Child terms with annotated genes: negative regulation of axon extension (5)
